GO term: sterol metabolic process
Species: Macaca mulatta
Database: Gene Ontology annotations
Description: The chemical reactions and pathways involving sterols, steroids with one or more hydroxyl groups and a hydrocarbon side-chain in the molecule.
Identifier: GO:0016125
Synonyms: sterol metabolism
Parent terms: is a steroid metabolic process
Child terms with annotated genes: cholesterol metabolic process (58); sterol biosynthetic process (24); sterol catabolic process (4); zymosterol metabolic process (13)
Aspect: biological process
Evidence codes: IBA biological aspect of ancestor; IEA electronic annotation

Genes annotated directly (1):
- LIPA (lipase A, lysosomal acid type): involved in, IBA

Genes annotated directly: involved in, IEA (11):
AADAC, ARV1, CYP11A1, CYP11B1, CYP11B2, CYP39A1, CYP7A1, EBP, EBPL, MVK, TBC1D25

Further genes annotated to more specific terms (53):
G6PD, CYP27A1, GBA1, TSKU, APOA1, DHCR24, SCAP, APOE, LOC720399, LBR, CETP, MSMO1, CYP46A1, SC5D, HMGCS1, AKR1D1, APOB, APOA5, SOAT1, FDX1, LIPE, ABCA5, ABCG1, STAR, SOAT2,
PMVK, CLN6, APOF, FAXDC2, LCAT, DHCR7, FDFT1, SQLE, IDI1, INSIG1, INSIG2, CLN8, SREBF1, GBA2, MVD, HMGCR, FDXR, APOA4, LOC699486, LSS, SULT2A1, ABCA1, TM7SF2, SULT2B1, ANGPTL3,
PIP4P1, NSDHL, CH25H
